Organism: Danio rerio
Source: FishEnrichr library GO Biological Process 2018
Set type: genes annotated to a Gene Ontology biological process

Genes (11):
cdkn1ba, cdkn1bb, cyp11a1.1, cyp11a1.2, cyp11c1, inpp5ka, inpp5kb, lepa, lepb, smtlb, socs1a

Set: response to peptide hormone (GO:0043434)
